# Adrenal Gland Pheochromocytoma

Organism: Homo sapiens
Source: DisGeNET, all sources
Class: Neoplastic Process

Score 0.3 or more (1):
- EGLN1 (egl-9 family hypoxia inducible factor 1)

Score 0.1 to 0.3 (30):
- MAX (MYC associated transcriptional regulator X)
- RET (ret proto-oncogene)
- SDHA (succinate dehydrogenase complex flavoprotein subunit A)
- SDHB (succinate dehydrogenase complex iron sulfur subunit B)
- SDHC (succinate dehydrogenase complex subunit C)
- SDHD (succinate dehydrogenase complex subunit D)
- VHL (von Hippel-Lindau tumor suppressor)
- SDHAF2 (succinate dehydrogenase complex assembly factor 2)
- TMEM127 (transmembrane protein 127)
- FH (fumarate hydratase)
- MDH2 (malate dehydrogenase 2)
- KIF1B (kinesin family member 1B)
- DLST (dihydrolipoamide S-succinyltransferase)
- ADM (adrenomedullin)
- CALCA (calcitonin related polypeptide alpha)
- CHGA (chromogranin A)
- CRYGD (crystallin gamma D)
- SARDH (sarcosine dehydrogenase)
- EPAS1 (endothelial PAS domain protein 1)
- NF1 (neurofibromin 1)
- NGF (nerve growth factor)
- POMC (proopiomelanocortin)
- PRKAR1A (protein kinase cAMP-dependent type I regulatory subunit alpha)
- SORD (sorbitol dehydrogenase)
- SST (somatostatin)
- TH (tyrosine hydroxylase)
- TP53 (tumor protein p53)
- VEGFA (vascular endothelial growth factor A)
- SLC25A11 (solute carrier family 25 member 11)
- SDS (serine dehydratase)

Score below 0.1, mostly text-mined (385):
HIF1A MEN1 PNMT CDKN1B MYC PIK3CA SMUG1 BCL2 CDKN2A GDNF HSP90AA1 IGF2 NPY PIK3CB PIK3CD PIK3CG SLC6A2 CCND1 SCARB1 CRH DBH IL6 STMN1 NTRK1 SSTR2
TERT BAP1 PMPCA ADCYAP1 APP ATRX DRD2 EGF EPO FLT1 MTOR HRAS HTC2 KIT MT1A PENK REN CXCL12 SNCA TNF UTS2 RASSF1 SETD2 EGLN3 MIR210
PARP1 AGT AKT1 BRAF CASP3 CHGB CPE MAPK14 F2 FGFR1 FOXM1 FN1 GNAS UTS2R GSK3B GUSB HSPA4 IDH1 IDH2 IFI27 IFNG IGF1 IGF1R IL1A KRAS
MKI67 MMP9 PDGFRB PLAGL1 MAPK3 PSMD9 PTPRF RPS6KB1 SYP TERC TGFB1 UCP1 VIPR1 PRDM2 SCG2 KMT2D PHOX2B TSPAN1 ZNRD2 DCTN6 FGF21 TMED7 ADIPOR1 ACKR3 MIB1
HIVEP3 EGLN2 ZACN TICAM2 MIR183 TMED7-TICAM2 RAB4B-EGLN2 H3P23 H3P10 ACACA ACO1 ACTA2 ACTB ACVR1 ACVR1B ADCYAP1R1 AGRP AGTR2 APC APRT KLK3 AREG ASCL1 ATF4 BDNF
BMP7 BNIP3 CA9 SLC25A20 CAPN2 CASP8 CAT SERPINH1 CBS CCK MS4A1 CD44 CDC42 CDH1 CGA CGB3 CNR1 COL11A2 COMT CPT1A CRP CRYGA CRYGB CS CSF2RA
ACE DDC DDIT3 DUSP1 EDN1 EDNRA EDNRB EFNA3 EGFR ELK3 EMP3 ENPEP EPHA3 EPHB1 EPOR ERBB2 ERV3-1 ESRRA ETS1 FGFR3 G6PD GAP43 GATA3 GATA4 GCG
GCGR GHRHR GLB1 GLP1R GNA12 GNRH1 GRN NR3C1 HCRTR1 HDGF HIC1 HPR HTR4 IGFBP1 IGFBP2 CCN1 IL1B IL5 CXCL10 INSR IRF3 ISL1 JAK1 KCNJ5 KDR
KRT6B KRT17 L1CAM LEP LEPR LGALS1 LGALS3 MXD1 SMAD2 MAGEA3 MAOA MET MFAP1 MGMT MITF MLH1 MOS MSH2 MYCL MYCN MYO5B NFE2L2 NOTCH1 NRAS NRTN
NTS GPR143 PCDHGC3 PCSK2 PDC PDK1 SLC26A4 PDYN ABCB1 SLC25A3 PKD2 PLAT PMCH POU4F1 PPARG PRKAA1 PRKAA2 PRKAB1 MAPK7 MAPK8 PTEN PTH PTGS2 RAB6A RAC1
RASA1 RB1 RBP3 REG1A RPS6KB2 S100A12 SCTR CCL5 CCL7 CX3CL1 SIM2 SLC6A3 SLC18A2 SNAI2 SMPD1 SNAI1 SNAP25 SPP1 SRC SSTR1 SSTR5 STAR STAT3 SYT1 ELOC
ELOB ELOA HNF1B TGFA TGFB1I1 TGFBR1 TGM2 TIMP2 TIMP3 TNP1 TRPC6 TTR TWIST1 TXN VBP1 VIP VIPR2 TRPV1 ZAN WNT7B CXCR4 GPR68 ARID1A CUL4A CUL2
CBX4 PDE8B NCOA1 PDE5A GALR2 PROM1 ARTN AIP CLDN10 DIRAS3 ARHGEF1 ADIPOQ RGS6 BMS1 MRC2 DGCR2 HDAC6 ABCB6 DNM1L PTPRU FARP1 RNF41 CALCRL MPZL2 RAMP2
CIB1 SH2B2 GIPC1 HPSE FNDC3A QPCT RWDD3 CD274 PDE11A GAL ANGPTL4 MZB1 HSD17B7 GDE1 KRT20 PBRM1 MEG3 MAML3 CTNNBL1 RETN SDHAF3 SLC17A6 NLGN4X RPTOR DHRS11
ADIPOR2 MCPH1 TET1 RASSF5 COX4I2 CGB5 CGB8 UCN3 TDRD9 CNTN4 FSIP1 HYLS1 RICTOR H19 HSD17B13 SOX2-OT MALAT1 MIR137 MIR15A MIR21 MIR22 MIR26B MIR96 MIR374A MIR382
POTEF MIR765 CDKN2B-AS1 MIR541 BSN-DT HSDL2-AS1 MIR1225 PSC PGR-AS1 LOC110806263

UMLS: C4551683
